# TG(20:3(5Z,8Z,11Z)/18:1(9Z)/20:4(8Z,11Z,14Z,17Z))

Organism: Homo sapiens
Source: Harmonizome dataset HMDB Metabolites of Enzymes
Set type: metabolite
Association: protein-metabolite associations by manual literature curation
Measurement: association by literature curation

Genes (34):
APOA1 APOA4 APOA5 APOB APOC3 APOE CD36 CEL CES1 CETP CPT1A CPT1B CPT2 DGAT1 DGAT2 LIPA LIPC LIPE LIPF LIPG LPL MGLL MOGAT1 MOGAT2 MOGAT3
MTTP P4HB PLB1 PNLIP PNLIPRP1 PNLIPRP2 PNPLA3 PNPLA4 SLC27A1

Link: http://www.hmdb.ca/metabolites/HMDB51062
